Organism: Mus musculus
Source: miEAA, miRPathDB GO Biological process mature

microRNAs (1):
- mmu-miR-16-5p

microRNA set: regulation of autophagy of mitochondrion
